Organism: Mus musculus
Source: MSigDB 2026.2.Mm, GO biological process

Members (32):
- Aldoa (aldolase A, fructose-bisphosphate)
- Aldob (aldolase B, fructose-bisphosphate)
- Bcl2l13 (BCL2 like 13)
- Eno1 (enolase 1, alpha non-neuron)
- Eno2 (enolase 2, gamma neuronal)
- Eno3 (enolase 3, beta muscle)
- Foxk1 (forkhead box K1)
- Foxk2 (forkhead box K2)
- Gale (galactose-4-epimerase, UDP)
- Galk1 (galactokinase 1)
- Galt (galactose-1-phosphate uridyl transferase)
- Gapdh (glyceraldehyde-3-phosphate dehydrogenase)
- Gapdhrt (glyceraldehyde-3-phosphate dehydrogenase, retrotransposed)
- Gapdhrt2 (glyceraldehyde-3-phosphate dehydrogenase, retrotransposed 2)
- Gpi1 (glucose-6-phosphate isomerase 1)
- Gpr87 (G protein-coupled receptor 87)
- Hk1 (hexokinase 1)
- Hk2 (hexokinase 2)
- Mpi (mannose phosphate isomerase)
- Pfkfb1 (6-phosphofructo-2-kinase/fructose-2,6-biphosphatase 1)
- Pfkl (phosphofructokinase, liver, B-type)
- Pfkm (phosphofructokinase, muscle)
- Pfkp (phosphofructokinase, platelet)
- Pgam1 (phosphoglycerate mutase 1)
- Pgam2 (phosphoglycerate mutase 2)
- Pgk1 (phosphoglycerate kinase 1)
- Pkm (pyruvate kinase, muscle)
- Ppp2ca (protein phosphatase 2 (formerly 2A), catalytic subunit, alpha isoform)
- Prkaca (protein kinase, cAMP dependent, catalytic, alpha)
- Slc4a1 (solute carrier family 4 (anion exchanger), member 1)
- Tpi1 (triosephosphate isomerase 1)
- Yap1 (yes-associated protein 1)

Set: GOBP_GLYCOLYTIC_PROCESS_THROUGH_FRUCTOSE_6_PHOSPHATE
glycolytic process through fructose-6-phosphate
Exact source: GO:0061615
